GO term: metabolite repair
Species: Homo sapiens
Database: Gene Ontology annotations
Description: A cellular process that, through single- or multi-step enzymatic reactions, repairs useless or toxic endogenous compounds, formed as by-products of primary metabolism, by converting them into useful metabolites.
Identifier: GO:0110051
Parent terms: is a metabolic process
Child terms with annotated genes: toxic metabolite repair (7)
Aspect: biological process
Evidence codes: IBA biological aspect of ancestor; IEA electronic annotation

Genes annotated directly (2):
- NAXD (NAD(P)HX dehydratase): involved in, IBA
- NAXE (NAD(P)HX epimerase): involved in, IEA

Further genes annotated to more specific terms (7):
MAPDA, PGP, ADK, SUCLG1, SUCLA2, AUH, CLYBL
